Set: regulation of intracellular pH (GO:0051453)
Species: Danio rerio
Database: FishEnrichr library GO Biological Process 2018
Set type: genes annotated to a Gene Ontology biological process

Genes (36):
- ca15b (carbonic anhydrase 15b)
- cln3 (CLN3 lysosomal/endosomal transmembrane protein, battenin)
- cxcl12a (C-X-C motif chemokine ligand 12a)
- cxcl12b (C-X-C motif chemokine ligand 12b)
- cxcr4b (C-X-C motif chemokine receptor 4b)
- nherf1a (NHERF family PDZ scaffold protein 1a)
- si:ch211-117c9
- si:ch211-48m9
- si:ch73-390b10
- slc26a1 (solute carrier family 26 member 1)
- slc26a10 (solute carrier family 26 member 10)
- slc26a2 (solute carrier family 26 member 2)
- slc26a3.1 (solute carrier family 26 member 3)
- slc26a4 (solute carrier family 26 member 4)
- slc26a5 (solute carrier family 26 member 5)
- slc26a6.1 (solute carrier family 26 member 6, tandem duplicate 1)
- slc26a6l1 (solute carrier family 26 member 6, like 1)
- slc4a10a (solute carrier family 4 member 10a)
- slc4a10b (solute carrier family 4 member 10b)
- slc4a11 (solute carrier family 4 member 11)
- slc4a1a (solute carrier family 4 member 1a (Diego blood group))
- slc4a1b (solute carrier family 4 member 1b (Diego blood group))
- slc4a2a (solute carrier family 4 member 2a)
- slc4a2b (solute carrier family 4 member 2b)
- slc4a4a (solute carrier family 4 member 4a)
- slc4a4b (solute carrier family 4 member 4b)
- slc4a5b (solute carrier family 4 member 5b)
- slc4a7 (solute carrier family 4 member 7)
- slc4a8 (solute carrier family 4 member 8)
- slc9a2 (solute carrier family 9 member 2)
- slc9a5 (solute carrier family 9 member A5)
- slc9a6a (solute carrier family 9 member A6a)
- slc9a6b (solute carrier family 9 member 6b)
- slc9a7 (solute carrier family 9 member 7)
- slc9a8 (solute carrier family 9 member 8)
- tmem175 (transmembrane protein 175)
